Organism: Homo sapiens
Source: Harmonizome dataset GeneSigDB Published Gene Signatures
Set type: PubMedID
Association: gene-PubMedID associations by PubMedID of publication reporting gene signature
Measurement: association by data aggregation

Genes (58):
- UBE3A (ubiquitin protein ligase E3A)
- NTHL1 (nth like DNA glycosylase 1)
- WAS (WASP actin nucleation promoting factor)
- PIM1 (Pim-1 proto-oncogene, serine/threonine kinase)
- RAP2A (RAP2A, member of RAS oncogene family)
- RCBTB2 (RCC1 and BTB domain containing protein 2)
- EIF3C (eukaryotic translation initiation factor 3 subunit C)
- GSTP1 (glutathione S-transferase pi 1)
- BIRC2 (baculoviral IAP repeat containing 2)
- IFITM1 (interferon induced transmembrane protein 1)
- ITGA6 (integrin subunit alpha 6)
- RUVBL2 (RuvB like AAA ATPase 2)
- HDAC1 (histone deacetylase 1)
- RABGGTB (Rab geranylgeranyltransferase subunit beta)
- PPP3CA (protein phosphatase 3 catalytic subunit alpha)
- TPM4 (tropomyosin 4)
- CDKN2C (cyclin dependent kinase inhibitor 2C)
- MAD1L1 (mitotic arrest deficient 1 like 1)
- AGER (advanced glycosylation end-product specific receptor)
- ECI2 (enoyl-CoA delta isomerase 2)
- GARS1 (glycyl-tRNA synthetase 1)
- ANXA8L1 (annexin A8 like 1)
- DEFA1 (defensin alpha 1)
- PGD (phosphogluconate dehydrogenase)
- ANXA2 (annexin A2)
- PPM1G (protein phosphatase, Mg2+/Mn2+ dependent 1G)
- REL (REL proto-oncogene, NF-kB subunit)
- NR2F2 (nuclear receptor subfamily 2 group F member 2)
- CXCL8 (C-X-C motif chemokine ligand 8)
- ITM2B (integral membrane protein 2B)
- MYC (MYC proto-oncogene, bHLH transcription factor)
- LAMP2 (lysosome associated membrane protein 2)
- ICAM3 (intercellular adhesion molecule 3)
- MYH9 (myosin heavy chain 9)
- CD53 (CD53 molecule)
- WIPF1 (WAS/WASL interacting protein family member 1)
- ALAS1 (5'-aminolevulinate synthase 1)
- NAE1 (NEDD8 activating enzyme E1 subunit 1)
- EIF4E (eukaryotic translation initiation factor 4E)
- TNFSF10 (TNF superfamily member 10)
- ELF4 (E74 like ETS transcription factor 4)
- NMI (N-myc and STAT interactor)
- ANXA1 (annexin A1)
- COL9A2 (collagen type IX alpha 2 chain)
- PRMT1 (protein arginine methyltransferase 1)
- EIF4EBP1 (eukaryotic translation initiation factor 4E binding protein 1)
- AGO1 (argonaute RISC component 1)
- RUVBL1 (RuvB like AAA ATPase 1)
- FUBP3 (far upstream element binding protein 3)
- STK10 (serine/threonine kinase 10)
- DDX10 (DEAD-box helicase 10)
- GRB10 (growth factor receptor bound protein 10)
- EIF3B (eukaryotic translation initiation factor 3 subunit B)
- ABCE1 (ATP binding cassette subfamily E member 1)
- PSMB9 (proteasome 20S subunit beta 9)
- ADD3 (adducin 3)
- STAT1 (signal transducer and activator of transcription 1)
- GAS7 (growth arrest specific 7)

Set: 16140955-Table2
Study: PMID:16140955
Link: http://genesigdb.org/genesigdb/signaturedetail.jsp?signatureId=16140955-Table2
